GO term: copper ion transmembrane transport
Species: Caenorhabditis elegans
Database: Gene Ontology annotations
Description: The directed movement of copper cation across a membrane.
Identifier: GO:0035434
Synonyms: copper cation transmembrane transport; copper ion membrane transport
Parent terms: is a copper ion transport; is a monoatomic cation transmembrane transport
Aspect: biological process
Evidence codes: IBA biological aspect of ancestor; IEA electronic annotation

Genes annotated directly: involved in, IEA; IBA (9):
- chca-1 (Copper transport protein)
- F27C1.2 (Copper transport protein)
- F31E8.4 (Copper transport protein)
- F58G6.3 (Copper transport protein)
- F58G6.7 (Copper transport protein)
- K12C11.3 (Copper transport protein;Copper transporter)
- K12C11.6 (Copper transport protein)
- K12C11.7 (Copper transport protein)
- Y58A7A.1 (Copper transport protein)
